GO term: NF-kappaB p50/p65 complex
Species: Rattus norvegicus
Database: Gene Ontology annotations
Description: A heterodimer of NF-kappa B p50 and p65 subunits.
Identifier: GO:0035525
Synonyms: NF-kappa B1/p65 complex; NF-kappa B1/RelA complex; NF-kappa p50/RelA complex
Parent terms: is a NF-kappaB complex
Aspect: cellular component
Evidence codes: IBA biological aspect of ancestor; ISO sequence orthology

Genes annotated directly (2):
- Nfkb1 (nuclear factor kappa B subunit 1): part of, IBA; ISO
- Rela (RELA proto-oncogene, NF-kB subunit): part of, ISO
